# Chronic myeloproliferative disorder

Organism: Homo sapiens
Source: DisGeNET, all sources
Class: Neoplastic Process

Score 0.3 or more (22):
MPL KIT JAK3 CENPE LIG4 ATR CDC6 CENPF IGF1 JAK2 ORC1 ORC4 PCNT PDGFRB XRCC4 TRAIP WDR4 ORC6 GMNN CDT1 ATRIP ASXL1

Score 0.1 to 0.3 (16):
ABL1, BCR, CALR, RUNX1, CBL, CD34, FGFR1, FLT3, JAK1, PDGFRA, PTPN11, SOAT1, STAT5A, STAT5B, TP53, TET2

Score below 0.1, mostly text-mined (328):
PIK3CA PIK3CB PIK3CD PIK3CG THPO SOCS3 SH2B3 CD177 EPO ETV6 IDH2 NFE2 HMGA2 SOCS1 CSF3R DNMT3A GATA1 IRF8 IFNA2 ZMYM2 FIP1L1 AKT1 EVPL IDH1 IFNA1
IFNA13 NPM1 TERT TNF IL18R1 EBI3 CD274 CSF2 EZH2 MTTP MVD MYB MAPK1 IKZF1 CEP43 ACVR1 CISH CSF3 EPHB2 FUT1 HIF1A HOXA9 KRAS NOS2 PRB1
PTPN6 CXCL12 STAT3 TYK2 VEGFA NR0B2 SF3B1 CHTOP SETD2 PARP1 RUNX1T1 CEBPA CEL CTNNB1 EPOR ERBB2 MECOM F5 HOXA10 IL1B IL3 CXCL8 IL10 KITLG KMT2A
MPO MYC NOS1 NRAS NUP98 PCM1 PIM1 MAPK3 MAP2K7 PTX3 SRSF2 AURKA TFRC TGFB1 VAV1 SOCS2 MSC HDAC9 CCP110 CNTRL L3MBTL1 NIN HDAC11 DNER CEP85L
FAS-AS1 AADAC ABCA1 ADCYAP1R1 AGER ALK ALOX5 ALOX15 ANPEP APEX1 FAS FASLG AR ARG1 BCL2 BCS1L BDNF BNIP3 CALB1 CALCA CASP3 RUNX3 CBLB CD33 CD69
CDK6 CHI3L1 CHIT1 ERCC8 COL11A2 KLF6 CREBBP CRK MAPK14 CSF1R CSH1 CSH2 DNA2 ATN1 DUSP2 EGFR EGR1 EP300 F2 PTK2B FANCB FECH FLI1 FLII FN1
MTOR FUSE FUT4 GATA2 GATA3 GFI1 GLI1 GLS GPX1 GRIN2A GSTM1 GSTT1 H2AX HFE HPRT1 HSPA4 HSPA9 IDS IFI27 IGF2 IGH IL2RA IL6 CXCL10 INPP5D
IRAK1 IRS1 ISG20 ITGA2B JARID2 JUNB LGALS1 LGALS3 LOX BCAM LYN MCAM MDM2 MEIS1 MST1 MYH7 NF1 NOS3 NPY1R NPY5R NTRK1 NUMA1 ODC1 TNFRSF11B OSM
PAFAH1B1 SERPINE1 PCNA PCYT1A PDCD1 PFKFB3 ABCB1 PIGA PLAT PPARG PSMA7 PSMD9 PTPRC RAC1 RAD51 RARA RARB RARS1 RASA1 RET RPS6KA3 RRBP1 S100A4 S100A8 S100A9
S100A12 SCT CCL3 FBXW4 SOD1 SOD2 SPARC SRF STK4 SULT1A1 SYK TEK TGFBI THRB TLR4 TPO VASP VDR VIM WT1 YWHAE CXCR4 AIMP2 IFT88 CNTNAP1
PSMG1 PTCH2 IRS2 GPRC5A AURKB RECQL5 GRAP2 IL27RA GDF15 ABCG1 HDAC6 PRMT5 KAT5 ZNRD2 AHSA1 DCTN6 NES HBS1L COPS6 COPS5 LDB3 DKK1 TBC1D9 POFUT1 SUZ12
PRAME PAMR1 RNF19A CCDC28A SETBP1 POLDIP2 FGFR1OP2 PLEK2 FOXP1 DKK3 NAAA SGSM3 IGHJ2 TMED7 GP6 DDX41 DTL TRIM33 L1TD1 HDAC8 HAMP EFCAB6 P2RY12 LIN28A TET1
PRSS27 SLC25A21 IL33 ZFAND2B SPRED1 TET3 JMJD1C IFNL3 BLOC1S2 TICAM2 IL31 MIR134 MIR143 MIR155 MIR203A MIR28 MIR29A MIR34B CCDC88C MIR375 MIR433 BCRP3 NCF1 TMED7-TICAM2 ALL1
LINC01152 RN7SL263P H3P23

UMLS: C1292778
